# cytoophidium

Organism: Macaca mulatta
Source: Gene Ontology annotations
Aspect: cellular component
Evidence codes: IBA biological aspect of ancestor; IEA electronic annotation

A filamentous, membrane-less subcellular structure composed primarily of polymerized metabolic enzymes, most notably cytidine triphosphate synthase (CTPS). Cytoophidia are evolutionarily conserved structures found across archaea, bacteria, and eukaryotes.

Genes annotated directly (2):
- CTPS1 (CTP synthase 1): is active in, IBA | located in, IEA
- CTPS2 (CTP synthase 2): is active in, IBA | located in, IEA

Identifier: GO:0097268
Parent terms: is a supramolecular fiber
